GO term: mechanoreceptor activity
Species: Xenopus laevis
Database: Gene Ontology annotations
Description: Combining with a mechanical force and transmitting the signal from one side of the membrane to the other to initiate a change in cell activity or state as part of signal transduction.
Identifier: GO:0140897
Parent terms: is a transmembrane signaling receptor activity
Aspect: molecular function
Evidence codes: ISS sequence or structural similarity

Genes annotated directly (2):
- aplnr.L (apelin receptor L homeolog): enables, ISS
- aplnr.S (apelin receptor S homeolog): enables, ISS
